# GOCC_VARICOSITY

Organism: Homo sapiens
Source: MSigDB 2026.2.Hs, GO cellular component

varicosity

Members (7):
- BIN1 (bridging integrator 1)
- CRHBP (corticotropin releasing hormone binding protein)
- DAGLA (diacylglycerol lipase alpha)
- MAP1B (microtubule associated protein 1B)
- SLITRK1 (SLIT and NTRK like family member 1)
- UCN (urocortin)
- UCN3 (urocortin 3)

Exact source: GO:0043196
